# acyl-CoA metabolic process (GO:0006637)

Organism: Danio rerio
Source: FishEnrichr library GO Biological Process 2018
Set type: genes annotated to a Gene Ontology biological process

Genes (17):
suclg1, acot11b, acsm3, acot16, acot7, acot9.1, acot21, dbt, hmgcs1, acot19, acot17, acot11a, acot18, acot22, acot12, acot20, acot8
